# MDM2

Organism: Homo sapiens
Source: miEAA, miRTarBase mature

microRNAs (200):
hsa-miR-767-5p, hsa-miR-376c-3p, hsa-miR-410-3p, hsa-miR-20a-5p, hsa-miR-3689b-3p, hsa-miR-18b-5p, hsa-miR-4486, hsa-miR-185-5p, hsa-miR-4797-5p, hsa-miR-1185-1-3p, hsa-miR-654-5p, hsa-miR-17-5p, hsa-miR-519d-3p, hsa-miR-4776-3p, hsa-miR-526b-5p, hsa-miR-939-3p, hsa-miR-3117-5p, hsa-miR-223-3p, hsa-miR-7110-3p, hsa-miR-1297, hsa-miR-483-3p, hsa-miR-200c-5p, hsa-miR-4666a-3p, hsa-miR-548s, hsa-miR-620,
hsa-miR-6512-3p, hsa-miR-335-3p, hsa-miR-5696, hsa-miR-127-5p, hsa-miR-541-3p, hsa-miR-590-3p, hsa-miR-93-5p, hsa-miR-605-5p, hsa-miR-335-5p, hsa-miR-6817-3p, hsa-miR-192-3p, hsa-miR-95-5p, hsa-miR-6780a-5p, hsa-miR-548ah-5p, hsa-miR-484, hsa-miR-4649-5p, hsa-miR-2113, hsa-miR-7703, hsa-miR-3916, hsa-miR-149-3p, hsa-miR-4531, hsa-miR-3689c, hsa-miR-556-5p, hsa-miR-4465, hsa-let-7b-3p,
hsa-miR-222-3p, hsa-miR-6089, hsa-miR-98-3p, hsa-miR-6779-5p, hsa-miR-664b-3p, hsa-miR-381-3p, hsa-miR-29c-3p, hsa-miR-363-3p, hsa-miR-944, hsa-miR-1252-5p, hsa-miR-4635, hsa-miR-4266, hsa-miR-6074, hsa-miR-4537, hsa-miR-661, hsa-miR-4306, hsa-miR-5682, hsa-miR-6720-5p, hsa-miR-571, hsa-miR-106a-5p, hsa-miR-651-3p, hsa-miR-3692-3p, hsa-miR-6879-3p, hsa-miR-4470, hsa-miR-579-3p,
hsa-miR-205-3p, hsa-miR-522-3p, hsa-miR-548at-5p, hsa-miR-29a-3p, hsa-miR-1228-5p, hsa-miR-6888-5p, hsa-miR-432-5p, hsa-miR-6883-5p, hsa-miR-6516-5p, hsa-miR-339-5p, hsa-miR-6134, hsa-miR-6715b-5p, hsa-miR-224-3p, hsa-miR-1324, hsa-miR-552-5p, hsa-miR-6505-5p, hsa-miR-4711-3p, hsa-miR-6859-5p, hsa-miR-6799-5p, hsa-miR-766-3p, hsa-miR-92a-3p, hsa-miR-26b-5p, hsa-miR-6865-3p, hsa-miR-208b-3p, hsa-miR-1278,
hsa-miR-1233-3p, hsa-miR-7106-5p, hsa-miR-6758-3p, hsa-miR-6873-3p, hsa-miR-2052, hsa-miR-3125, hsa-miR-4793-3p, hsa-miR-3926, hsa-miR-221-3p, hsa-miR-3929, hsa-miR-6502-3p, hsa-miR-1255a, hsa-miR-561-3p, hsa-miR-610, hsa-miR-1255b-5p, hsa-miR-935, hsa-miR-4269, hsa-miR-6849-3p, hsa-miR-3606-5p, hsa-miR-3658, hsa-miR-1185-2-3p, hsa-miR-4742-5p, hsa-miR-4504, hsa-miR-4789-5p, hsa-miR-3620-3p,
hsa-miR-4786-5p, hsa-miR-4644, hsa-miR-7843-3p, hsa-miR-300, hsa-miR-6508-5p, hsa-miR-3617-5p, hsa-miR-4433a-3p, hsa-miR-526b-3p, hsa-miR-5010-3p, hsa-miR-641, hsa-miR-202-3p, hsa-miR-208a-3p, hsa-miR-4694-3p, hsa-miR-8067, hsa-miR-4433b-3p, hsa-miR-32-5p, hsa-miR-367-3p, hsa-miR-6500-3p, hsa-miR-143-3p, hsa-miR-6864-5p, hsa-miR-6871-3p, hsa-miR-3689a-3p, hsa-miR-5192, hsa-miR-3609, hsa-miR-499a-5p,
hsa-miR-29b-3p, hsa-let-7f-2-3p, hsa-miR-26a-5p, hsa-miR-4307, hsa-miR-425-5p, hsa-miR-550a-3p, hsa-miR-340-5p, hsa-miR-330-3p, hsa-miR-1273h-5p, hsa-miR-4282, hsa-miR-3662, hsa-miR-92b-3p, hsa-miR-508-5p, hsa-miR-656-3p, hsa-miR-496, hsa-miR-30b-3p, hsa-miR-542-3p, hsa-miR-1225-3p, hsa-miR-6808-3p, hsa-miR-4514, hsa-miR-145-5p, hsa-miR-6729-5p, hsa-miR-218-5p, hsa-miR-4692, hsa-miR-1270,
hsa-let-7f-1-3p, hsa-miR-7850-5p, hsa-miR-758-3p, hsa-miR-8055, hsa-miR-106b-5p, hsa-miR-4728-5p, hsa-miR-1305, hsa-miR-25-3p, hsa-miR-3190-5p, hsa-miR-4697-3p, hsa-miR-5580-3p, hsa-miR-5680, hsa-miR-3614-5p, hsa-miR-20b-5p, hsa-miR-1322, hsa-miR-4729, hsa-miR-6499-3p, hsa-let-7a-3p, hsa-miR-500a-3p, hsa-miR-6126, hsa-miR-6785-5p, hsa-miR-3145-5p, hsa-miR-4683, hsa-miR-4272, hsa-miR-504-5p
